# dilated cardiomyopathy 2G

Organism: Mus musculus
Source: Alliance of Genome Resources disease annotations
Evidence codes: IEA electronic annotation

A dilated cardiomyopathy that is characterized by early-onset severe dilated cardiomyopathy that progresses rapidly to heart failure in the neonatal period without evidence of intervening hypertrophy and that has material basis in homozygous or compound heterozygous mutation in the LMOD2 gene on chromosome 7q31.

Associated genes (1):
- Lmod2 (leiomodin 2 (cardiac)): implicated via orthology, IEA based on LMOD2 (Hsa)

Identifier: DOID:0081163
Synonyms: CMD2G; LMOD2-RELATED CONDITION
Parent terms: is a autosomal recessive disease; is a dilated cardiomyopathy
